# Lactose Intolerance

Organism: Rattus norvegicus
Source: PathWhiz, Enrichment Map gene sets
Note: members projected from human orthologs

Genes (11):
- Atp1a4 (ATPase Na+/K+ transporting subunit alpha 4)
- Atp1a1 (ATPase Na+/K+ transporting subunit alpha 1)
- Slc5a1 (solute carrier family 5 member 1)
- Fxyd2 (FXYD domain-containing ion transport regulator 2)
- Lct (lactase)
- Slc2a2 (solute carrier family 2 member 2)
- Atp1a3 (ATPase Na+/K+ transporting subunit alpha 3)
- Atp1b3 (ATPase Na+/K+ transporting subunit beta 3)
- Atp1b2 (ATPase Na+/K+ transporting subunit beta 2)
- Atp1b1 (ATPase Na+/K+ transporting subunit beta 1)
- Atp1a2 (ATPase Na+/K+ transporting subunit alpha 2)

Identifier: PW000206
